Organism: Canis lupus familiaris
Source: Gene Ontology annotations
Aspect: cellular component
Evidence codes: IBA biological aspect of ancestor; IEA electronic annotation

Genes annotated directly: located in, IEA (25):
- IFT122 (intraflagellar transport 122)
- DRD5 (dopamine receptor D5)
- IFT140 (intraflagellar transport 140)
- ANO2 (anoctamin 2)
- MLF1 (myeloid leukemia factor 1)
- CEP89 (centrosomal protein 89)
- GLIS2 (GLIS family zinc finger 2)
- GALR3 (galanin receptor 3)
- BBS4 (Bardet-Biedl syndrome 4)
- GLI2 (GLI family zinc finger 2)
- TUBG1 (tubulin, gamma 1)
- GPR83 (G protein-coupled receptor 83)
- DRD1 (dopamine receptor D1)
- RPGRIP1 (RPGR interacting protein 1)
- NPY2R (neuropeptide Y receptor Y2)
- WDR19 (WD repeat domain 19)
- SUFU (SUFU negative regulator of hedgehog signaling)
- SSTR3 (somatostatin receptor 3)
- DRD2 (dopamine receptor D2)
- SEPTIN7 (septin 7)
- PKD1L1 (polycystin 1 like 1, transient receptor potential channel interacting)
- PKD2 (polycystin 2, transient receptor potential cation channel)
- PKD2L1 (polycystin 2 like 1, transient receptor potential cation channel)
- WDR35 (WD repeat domain 35)
- GLI3 (GLI family zinc finger 3)

Genes annotated directly: is active in, IBA | located in, IEA (7):
IFT20, IFT88, NPHP4, HYLS1, CFAP69, TTC8, ARL13B

Further genes annotated to more specific terms (100):
- A0A8I3NUP4
- ADCY3 (adenylate cyclase 3)
- ANK3 (ankyrin 3)
- ARL3 (ADP ribosylation factor like GTPase 3)
- ARR3 (arrestin 3)
- CCDC66 (coiled-coil domain containing 66)
- CDC14A (cell division cycle 14A)
- CDHR1 (cadherin related family member 1)
- CEP250 (centrosomal protein 250)
- CERKL (ceramide kinase like)
- CFAP410 (cilia and flagella associated protein 410)
- CIB2 (calcium and integrin binding family member 2)
- CNGA1 (cyclic nucleotide gated channel subunit alpha 1)
- CNGA2 (cyclic nucleotide gated channel subunit alpha 2)
- CNGA4 (cyclic nucleotide gated channel subunit alpha 4)
- CNGB1 (cyclic nucleotide gated channel subunit beta 1)
- CNGB3 (cyclic nucleotide gated channel subunit beta 3)
- CRB1 (crumbs cell polarity complex component 1)
- DCDC2 (doublecortin domain containing 2)
- DYNLL2 (dynein light chain LC8-type 2)
- FAM161A (FAM161 centrosomal protein A)
- GALR2 (galanin receptor 2)
- GNAQ (G protein subunit alpha q)
- GNAT1 (G protein subunit alpha transducin 1)
- GNAT2 (G protein subunit alpha transducin 2)
- GNAT3 (G protein subunit alpha transducin 3)
- GRK1 (G protein-coupled receptor kinase 1)
- GRK2 (G protein-coupled receptor kinase 2)
- GRK7 (G protein-coupled receptor kinase 7)
- GRXCR1 (glutaredoxin and cysteine rich domain containing 1)
- GUCA1A (guanylate cyclase activator 1A)
- GUCA1B (guanylate cyclase activator 1B)
- GUCA1C (guanylate cyclase activator 1C)
- GUCY2D (guanylate cyclase 2D, retinal)
- GUCY2F (guanylate cyclase 2F, retinal)
- HNF1A (HNF1 homeobox A)
- IFT57 (intraflagellar transport 57)
- IFTAP (intraflagellar transport associated protein)
- IMPG1 (interphotoreceptor matrix proteoglycan 1)
- IQCB1 (IQ motif containing B1)
- KIFAP3 (kinesin associated protein 3)
- KNCN (kinocilin)
- LCA5 (lebercilin LCA5)
- LOC487178 (protocadherin beta-15)
- LOC606831 (cell growth-regulating nucleolar protein-like)
- MAGI2 (membrane associated guanylate kinase, WW and PDZ domain containing 2)
- MAK (male germ cell associated kinase)
- MAP1B (microtubule associated protein 1B)
- MC4R (melanocortin 4 receptor)
- MKKS (MKKS centrosomal shuttling protein)
- MYO3B (myosin IIIB)
- MYO7A (myosin VIIA)
- MYRIP (myosin VIIA and Rab interacting protein)
- NPFFR1 (neuropeptide FF receptor 1)
- NPY5R (neuropeptide Y receptor Y5)
- OCRL (OCRL inositol polyphosphate-5-phosphatase)
- OPN1LW (opsin 1, long wave sensitive)
- OPN1SW (opsin 1, short wave sensitive)
- OPN3 (opsin 3)
- OPN5 (opsin 5)
- PCARE
- PCDH15 (protocadherin related 15)
- PDC (phosducin)
- PDE6A (phosphodiesterase 6A)
- PDE6B (phosphodiesterase 6B)
- PDE6C (phosphodiesterase 6C)
- PDE6G (phosphodiesterase 6G)
- PDE6H (phosphodiesterase 6H)
- PEX6 (peroxisomal biogenesis factor 6)
- PHYH
- PKHD1 (PKHD1 ciliary IPT domain containing fibrocystin/polyductin)
- POC5 (POC5 centriolar protein)
- PRCD (photoreceptor disc component)
- PRPH2 (peripherin 2)
- RAB27A (RAB27A, member RAS oncogene family)
- RCVRN (recoverin)
- RD3 (RD3 regulator of GUCY2D)
- RGS9BP (regulator of G protein signaling 9 binding protein)
- RHO (rhodopsin)
- ROM1 (retinal outer segment membrane protein 1)
- RP1 (RP1 axonemal microtubule associated)
- RP1L1 (RP1 like 1)
- RPGR (retinitis pigmentosa GTPase regulator)
- RPGRIP1L (RPGRIP1 like)
- RSPH9 (radial spoke head component 9)
- SAG (S-antigen visual arrestin)
- SLC24A1 (solute carrier family 24 member 1)
- SLC24A4 (solute carrier family 24 member 4)
- SMO (smoothened, frizzled class receptor)
- SPATA7 (spermatogenesis associated 7)
- SPTBN5 (spectrin beta, non-erythrocytic 5)
- STRC (stereocilin)
- TBCC (tubulin folding cofactor C)
- TOPORS (TOP1 binding arginine/serine rich protein, E3 ubiquitin ligase)
- TSGA10IP (testis specific 10 interacting protein)
- TTLL4 (tubulin tyrosine ligase like 4)
- TTLL6 (tubulin tyrosine ligase like 6)
- USH1G (USH1 protein network component sans)
- VCAN (versican)
- WHRN (whirlin)

GO term: non-motile cilium
A cilium which may have a variable array of axonemal microtubules but does not contain molecular motors.
Identifier: GO:0097730
Synonyms: immotile cilium; nonmotile cilium
Parent terms: is a cilium
Child terms with annotated genes: 9+0 non-motile cilium (100); 9+2 non-motile cilium (8); non-motile cilium membrane (7)
